Relations of Homo sapiens POLR2E in curated interaction databases, through Pathway Commons

POLR2E interacts with AAR2 (BioGRID) [PMID 35271311]; ACADVL (HPRD) [PMID 16212417]; ACTB (HPRD) [PMID 16212417]; ACTG1 (HPRD) [PMID 16212417]; ACTG2 (HPRD) [PMID 16212417]; ACTN4 (HPRD) [PMID 16212417]; AGA (BIND) [PMID 8984501]; ALB (HPRD) [PMID 16212417]; AMOTL1 (HPRD) [PMID 16055720]; ANP32B (HPRD) [PMID 16212417]; APPL2 (BioGRID) [PMID 35271311]; ARID1A (HPRD) [PMID 16055720]; ARIH2 (BioGRID) [PMID 31253590]; ARRB1 (IntAct/BioGRID) [PMID 17620599]; ARRB2 (IntAct/BioGRID) [PMID 17620599]; ASNSD1 (BioGRID) [PMID 35271311]; ATF1 (BioGRID) [PMID 35271311]; ATG16L1 (BioGRID) [PMID 30196744]; ATN1 (IntAct) [PMID 32814053]; BAP1 (BioGRID) [PMID 34591877]; BARD1 (BioGRID) [PMID 22990118]; BDP1 (BioGRID) [PMID 35271311]; BRCA1 (BioGRID/HPRD) [PMID 10725406, 22990118]; BRD1 (BioGRID) [PMID 31753913]; BRD4 (BioGRID) [PMID 32416067].
POLR2E interacts with BRMS1 (IntAct/BioGRID) [PMID 28514442]; C1QBP (HPRD) [PMID 16212417]; CAD (HPRD) [PMID 16055720]; CCDC8 (BioGRID) [PMID 24711643]; CCNC (BioGRID) [PMID 24981860]; CCNF (BioGRID) [PMID 33729478]; CCNH (IntAct) [PMID 33707221]; CD74 (IntAct/BioGRID) [PMID 30833792]; CDH1 (IntAct/BioGRID/HPRD) [PMID 16212417]; CDK19 (BioGRID) [PMID 24981860]; CDK7 (IntAct) [PMID 33707221]; CDK8 (BioGRID) [PMID 24981860]; CFDP1 (HPRD) [PMID 16055720]; CFTR (IntAct/BioGRID) [PMID 26618866]; CHGB (IntAct/HPRD) [PMID 16169070]; CHTF18 (HPRD) [PMID 16055720]; CIT (BioGRID) [PMID 31586073]; COPS5 (IntAct/BioGRID) [PMID 21145461]; COQ8A (IntAct/BioGRID) [PMID 32707033]; CPSF1 (HPRD) [PMID 16055720]; CPSF6 (BioGRID/HPRD) [PMID 16055720, 35271311]; CRCP (IntAct/BioGRID) [PMID 24981860, 33558764, 33558766, 35271311]; CRYAA (IntAct) [PMID 32814053]; CSNK2A1 (IntAct/BioGRID) [PMID 28514442, 33961781]; CSNK2A2 (IntAct/BioGRID) [PMID 28514442, 32707033, 33961781, 35271311].
POLR2E interacts with CSNK2B (IntAct/BioGRID) [PMID 28514442, 35271311]; CTDP1 (DIP/BioGRID) [PMID 18562274, 35271311, 35831314]; CTNNA1 (HPRD) [PMID 16212417]; CTNNB1 (HPRD) [PMID 16212417]; CUL1 (BioGRID) [PMID 35831314]; CUL3 (IntAct/BioGRID) [PMID 21145461, 35563538]; CUL7 (BioGRID) [PMID 24711643]; DDX21 (BioGRID) [PMID 35271311]; DDX3X (HPRD) [PMID 16055720]; DHX15 (DIP) [PMID 18562274]; DHX30 (HPRD) [PMID 16055720]; DIAPH1 (HPRD) [PMID 16055720]; DNAAF10 (IntAct/BioGRID) [PMID 24981860, 28561026, 35271311]; DNM1L (IntAct) [PMID 30914652]; DOT1L (BioGRID) [PMID 35850772]; DPF2 (BioGRID) [PMID 28533407]; DR1 (IntAct) [PMID 32814053]; DYNC1H1 (IntAct) [PMID 32814053]; EEF1A1 (BioGRID) [PMID 26344197]; EEF2 (IntAct) [PMID 20371770]; EGLN3 (BioGRID) [PMID 26972000]; EIF2B1 (BioGRID) [PMID 35271311]; EIF4A3 (IntAct) [PMID 20371770]; ELOA (BioGRID) [PMID 16957778]; ELOF1 (BioGRID) [PMID 34108663].
POLR2E interacts with EPAS1 (IntAct/BioGRID) [PMID 24981860]; EPRS1 (HPRD) [PMID 16055720]; ERCC2 (IntAct/DIP) [PMID 27193682, 33707221]; ERCC3 (IntAct/DIP) [PMID 18562274, 27193682, 33707221]; ERCC6 (BioGRID) [PMID 32355176]; ESR1 (IntAct/BioGRID) [PMID 16957778, 31527615]; ESR2 (BioGRID) [PMID 29509190]; F13A1 (IntAct) [PMID 32814053]; FANCD2 (BioGRID) [PMID 31180492]; FANCL (BioGRID) [PMID 35271311]; FAS (BioGRID) [PMID 34917906]; FGFR3 (IntAct) [PMID 32814053]; FKBP14 (IntAct/BioGRID) [PMID 21900206]; FKBP5 (BioGRID) [PMID 35271311]; FOS (IntAct/BioGRID) [PMID 21900206]; FUS (BioGRID) [PMID 35271311]; GABARAPL2 (IntAct) [PMID 20562859]; GPN1 (IntAct/BioGRID) [PMID 24981860, 33961781, 35271311]; GPN3 (IntAct/BioGRID) [PMID 28514442, 33961781, 35271311]; GRIN2C (IntAct) [PMID 32814053]; GRK6 (IntAct/BioGRID) [PMID 32707033]; GTF2A1 (IntAct/DIP) [PMID 27193682, 33707221]; GTF2A2 (IntAct/DIP) [PMID 27193682, 33707221]; GTF2B (IntAct/DIP/BioGRID) [PMID 9054408, 18562274, 27193682, 32814053, 33707221, 35271311]; GTF2E1 (IntAct/DIP/BioGRID) [PMID 27193682, 33707221, 35831314].
POLR2E interacts with GTF2E2 (IntAct/DIP/BioGRID) [PMID 27193682, 33707221, 35831314]; GTF2F1 (IntAct/DIP/BioGRID) [PMID 18562274, 27193682, 33707221, 35271311, 35831314]; GTF2F2 (IntAct/DIP/BioGRID/HPRD) [PMID 11278533, 18562274, 26344197, 27193682, 33707221, 35271311 and 1 more]; GTF2H1 (IntAct/DIP) [PMID 18562274, 33707221]; GTF2H2 (IntAct/DIP) [PMID 27193682, 33707221]; GTF2H3 (IntAct/DIP) [PMID 27193682, 33707221]; GTF2H4 (IntAct/DIP) [PMID 27193682, 33707221]; GTF2H5 (IntAct/DIP) [PMID 27193682, 33707221]; GTF3C3 (IntAct) [PMID 32814053]; H2BC21 (BioGRID) [PMID 35271311]; H2BC3 (BioGRID) [PMID 27248496]; H4C1 (BioGRID) [PMID 30804502]; H4C11 (BioGRID) [PMID 30804502]; H4C12 (BioGRID) [PMID 30804502]; H4C13 (BioGRID) [PMID 30804502]; H4C14 (BioGRID) [PMID 30804502]; H4C15 (BioGRID) [PMID 30804502]; H4C16 (BioGRID) [PMID 30804502]; H4C2 (BioGRID) [PMID 30804502]; H4C3 (BioGRID) [PMID 30804502]; H4C4 (BioGRID) [PMID 30804502]; H4C5 (BioGRID) [PMID 30804502]; H4C6 (BioGRID) [PMID 30804502]; H4C8 (BioGRID) [PMID 30804502]; H4C9 (BioGRID) [PMID 30804502].
POLR2E interacts with HELB (IntAct/BioGRID) [PMID 28514442, 33961781]; HMGN5 (BioGRID) [PMID 35271311]; HNRNPK (HPRD) [PMID 16055720]; HNRNPL (HPRD) [PMID 16055720]; HNRNPU (HPRD) [PMID 16055720]; HSCB (IntAct/BioGRID) [PMID 28380382]; HSD17B10 (IntAct/BioGRID) [PMID 29128334]; HSP90AA1 (IntAct/BioGRID/HPRD) [PMID 16212417, 19875381, 21360678]; HSP90B1 (IntAct/BioGRID) [PMID 21900206]; HSPA1A (HPRD) [PMID 16212417]; HSPA1B (HPRD) [PMID 16212417]; HSPA5 (HPRD) [PMID 16212417]; HSPA8 (BioGRID) [PMID 27684187]; HSPA9 (HPRD) [PMID 16212417]; HSPD1 (HPRD) [PMID 16212417]; HTATSF1 (BioGRID) [PMID 22863883]; IKBKG (IntAct/BioGRID) [PMID 20211142]; INIP (BioGRID) [PMID 35271311]; INTS1 (DIP/BioGRID) [PMID 18562274, 35271311]; INTS10 (DIP/BioGRID) [PMID 16239144, 18562274, 35271311]; INTS11 (BioGRID) [PMID 35271311]; INTS12 (DIP/BioGRID) [PMID 18562274, 35271311]; INTS14 (BioGRID) [PMID 35271311]; INTS2 (DIP/BioGRID) [PMID 18562274, 35271311]; INTS3 (BioGRID) [PMID 20133760, 35271311].
POLR2E interacts with INTS4 (BioGRID) [PMID 35271311]; INTS5 (BioGRID) [PMID 20133760]; INTS6 (DIP/BioGRID) [PMID 18562274, 20133760, 34004147, 35271311]; INTS6L (BioGRID) [PMID 35271311]; INTS7 (BioGRID) [PMID 35271311]; INTS8 (BioGRID) [PMID 35271311]; INTS9 (BioGRID) [PMID 35271311]; IP6K3 (IntAct/BioGRID) [PMID 32296183]; ITCH (BioGRID/HPRD) [PMID 16055720]; ITFG1 (BioGRID) [PMID 25437307]; JUN (IntAct) [PMID 25609649]; KLK6 (IntAct) [PMID 32814053]; KPNA2 (BioGRID) [PMID 35271311]; KPNB1 (BioGRID) [PMID 35271311]; KRT1 (HPRD) [PMID 16212417]; KRT18 (HPRD) [PMID 16212417]; KRT8 (HPRD) [PMID 16212417]; KRT9 (HPRD) [PMID 16212417]; KSR2 (IntAct/BioGRID) [PMID 32707033]; LAMB1 (BioGRID) [PMID 22863883]; LIN28A (IntAct) [PMID 34816099]; LMBR1L (BioGRID) [PMID 31073040]; LMNA (HPRD) [PMID 16212417]; LMO2 (IntAct/BioGRID) [PMID 28514442, 33961781]; LRRK2 (IntAct) [PMID 31046837].
POLR2E interacts with LZTR1 (IntAct/BioGRID) [PMID 20211142]; MAD2L2 (IntAct/BioGRID) [PMID 29656893]; MAF1 (BioGRID) [PMID 35271311]; MAGOH (IntAct) [PMID 20371770]; MAP2K4 (BioGRID) [PMID 36736316]; MAP2K7 (IntAct/BioGRID) [PMID 32707033]; MAPT (IntAct) [PMID 26269332]; MDC1 (BioGRID) [PMID 22990118]; MED1 (IntAct/BioGRID) [PMID 20133760, 24981860]; MED10 (IntAct/BioGRID) [PMID 15175163, 24981860, 33707221, 35271311]; MED11 (IntAct/BioGRID) [PMID 24981860, 33707221, 35271311]; MED12 (BioGRID) [PMID 20133760, 24981860]; MED13 (BioGRID) [PMID 24981860]; MED13L (BioGRID) [PMID 24981860]; MED14 (IntAct/BioGRID) [PMID 24981860, 33707221, 35271311]; MED15 (IntAct) [PMID 33707221]; MED16 (IntAct) [PMID 33707221]; MED17 (IntAct/DIP/BioGRID) [PMID 18562274, 24981860, 33707221, 35271311]; MED18 (IntAct/BioGRID) [PMID 24981860, 33707221, 35271311]; MED19 (IntAct/BioGRID) [PMID 15175163, 21729782, 24981860, 33707221, 35271311]; MED20 (IntAct/BioGRID) [PMID 24981860, 33707221]; MED21 (IntAct/BioGRID) [PMID 24981860, 33707221, 35271311]; MED22 (IntAct/BioGRID) [PMID 24981860, 33707221]; MED23 (IntAct) [PMID 33707221]; MED24 (IntAct) [PMID 33707221].
POLR2E interacts with MED25 (IntAct) [PMID 33707221]; MED26 (IntAct/BioGRID) [PMID 15175163, 21729782, 24981860]; MED27 (IntAct/DIP/BioGRID) [PMID 18562274, 24981860, 33707221, 35271311]; MED28 (IntAct/BioGRID) [PMID 20133760, 24981860, 33707221, 35271311]; MED29 (IntAct/BioGRID) [PMID 15175163, 33707221, 35271311]; MED30 (IntAct/BioGRID) [PMID 24981860, 33707221, 35271311]; MED31 (IntAct/BioGRID) [PMID 24981860, 33707221, 35271311]; MED4 (IntAct/BioGRID) [PMID 24981860, 33707221, 35271311]; MED6 (IntAct/BioGRID) [PMID 24981860, 33707221, 35271311]; MED7 (IntAct/BioGRID) [PMID 24981860, 33707221]; MED8 (IntAct/BioGRID) [PMID 24981860, 33707221]; MED9 (IntAct/BioGRID) [PMID 15175163, 24981860, 27684187, 33707221, 35271311]; MEN1 (BioGRID) [PMID 35850772]; MNAT1 (IntAct) [PMID 33707221]; MYC (BioGRID) [PMID 29467282, 35013218]; MYCN (BioGRID) [PMID 35013218]; MYZAP (BioGRID/HPRD) [PMID 16055720, 24981860, 26186194, 28514442, 33961781, 35271311]; NBEAL2 (IntAct) [PMID 29187380]; NEDD4 (BioGRID/HPRD) [PMID 16055720]; NELFA (DIP/BioGRID) [PMID 18562274, 35271311]; NELFB (DIP/BioGRID) [PMID 18562274, 35271311]; NELFCD (DIP/BioGRID) [PMID 18562274, 35271311]; NELFE (DIP/BioGRID) [PMID 18562274, 35271311]; NIPSNAP2 (HPRD) [PMID 16212417]; NPHP1 (IntAct/BioGRID) [PMID 26638075].
POLR2E interacts with NPM1 (BioGRID) [PMID 23402259]; NR2C2 (BioGRID) [PMID 30463901]; NUDT21 (HPRD) [PMID 16055720]; NUPR1 (BioGRID) [PMID 32780723]; NVL (BioGRID) [PMID 35271311]; OBSL1 (BioGRID) [PMID 24711643]; OFD1 (IntAct/BioGRID) [PMID 26638075]; P2RY6 (IntAct/BioGRID) [PMID 30833792]; PAAF1 (BioGRID) [PMID 22863883]; PCNA (DIP) [PMID 18562274]; PDRG1 (IntAct/BioGRID) [PMID 24981860, 35271311]; PFDN2 (IntAct/BioGRID) [PMID 24981860, 33961781, 35271311, 35831314]; PFDN6 (IntAct/BioGRID) [PMID 24981860, 35271311]; PHB1 (BioGRID) [PMID 27025967]; PHRF1 (BioGRID) [PMID 32460013]; PIH1D1 (IntAct/BioGRID) [PMID 24981860, 26186194, 28514442, 28515276, 31738558, 33961781 and 1 more]; PIPOX (HPRD) [PMID 16212417]; PLEKHA4 (BioGRID) [PMID 31091453]; PML (IntAct/BioGRID) [PMID 20211142]; POLR1A (IntAct/BioGRID) [PMID 19214185, 22939629, 24981860, 26344197, 26496610, 28514442 and 3 more]; POLR1B (IntAct/BioGRID) [PMID 19214185, 24981860, 26344197, 28514442, 33961781, 35271311]; POLR1C (IntAct/BioGRID) [PMID 19214185, 22939629, 24981860, 26344197, 28514442, 33558764 and 3 more]; POLR1D (IntAct/BioGRID) [PMID 19214185, 24981860, 26344197, 33558764, 33558766, 33961781 and 1 more]; POLR1E (IntAct/BioGRID) [PMID 17353931, 19214185, 24981860, 28514442, 33961781, 35271311]; POLR1F (BioGRID) [PMID 35271311].
POLR2E interacts with POLR1G (IntAct/BioGRID) [PMID 19214185, 24981860, 28514442, 33961781, 35271311]; POLR1H (IntAct/BioGRID) [PMID 24981860, 26344197, 33961781]; POLR2A (BIND/IntAct/DIP/BioGRID/HPRD) [PMID 9201987, 10725406, 16055720, 18562274, 19240132, 22939629 and 8 more]; POLR2B (IntAct/DIP/BioGRID/HPRD) [PMID 9201987, 10725406, 16055720, 18562274, 22939629, 24981860 and 5 more]; POLR2C (BIND/IntAct/DIP/BioGRID/HPRD) [PMID 9201987, 10567706, 10725406, 16055720, 18562274, 22939629 and 6 more]; POLR2D (BIND/IntAct/DIP/BioGRID/HPRD) [PMID 10567706, 10725406, 18562274, 24981860, 26344197, 27193682 and 4 more]; POLR2F (BIND/IntAct/DIP/BioGRID/HPRD) [PMID 9201987, 10725406, 24981860, 26344197, 26496610, 27193682 and 5 more]; POLR2G (BIND/IntAct/DIP/BioGRID/HPRD) [PMID 9201987, 10567706, 10725406, 18562274, 24981860, 26344197 and 7 more]; POLR2H (BIND/IntAct/DIP/BioGRID/HPRD) [PMID 9201987, 10725406, 18562274, 19214185, 22863883, 24981860 and 7 more]; POLR2I (IntAct/DIP/BioGRID/HPRD) [PMID 10725406, 18562274, 22939629, 24981860, 26344197, 27193682 and 3 more]; POLR2J (IntAct/DIP/BioGRID/HPRD) [PMID 10725406, 15282305, 17643375, 18562274, 24981860, 27193682 and 3 more]; POLR2K (BIND/IntAct/DIP/BioGRID/HPRD) [PMID 9201987, 10725406, 24981860, 26344197, 27193682, 33558764 and 4 more]; POLR2L (BIND/IntAct/DIP/BioGRID/HPRD) [PMID 9201987, 10725406, 19214185, 24981860, 26344197, 27193682 and 6 more]; POLR2M (IntAct/BioGRID/HPRD) [PMID 16055720, 24981860, 26186194, 28514442, 33961781]; POLR3A (IntAct/BioGRID/HPRD) [PMID 16055720, 22939629, 24981860, 26344197, 28514442, 33558764 and 3 more]; POLR3B (IntAct/BioGRID) [PMID 24981860, 26344197, 28514442, 33558764, 33558766, 33674783 and 2 more]; POLR3C (IntAct/BioGRID) [PMID 22939629, 28514442, 33558764, 33558766, 33961781, 35271311]; POLR3D (IntAct/BioGRID) [PMID 12391170, 24981860, 26344197, 28514442, 33558764, 33558766 and 2 more]; POLR3E (IntAct/BioGRID) [PMID 24981860, 26496610, 28514442, 33558764, 33558766, 33961781 and 1 more]; POLR3F (IntAct/BioGRID) [PMID 22939629, 28514442, 33558764, 33558766, 33961781, 35271311]; POLR3G (IntAct/BioGRID) [PMID 28514442, 33558764, 33558766, 33961781, 35271311]; POLR3GL (BioGRID) [PMID 33961781, 35271311]; POLR3H (IntAct/BioGRID) [PMID 22939629, 24981860, 26344197, 28514442, 33558764, 33558766 and 2 more]; POLR3K (IntAct/BioGRID) [PMID 24981860, 26344197, 28514442, 33558764, 33558766, 33961781 and 1 more]; PPP1CA (IntAct/BioGRID) [PMID 26186194, 27173435, 27880917, 28330616, 28514442, 31738558 and 1 more].
POLR2E interacts with PPP1CB (IntAct/BioGRID) [PMID 27173435]; PPP1CC (IntAct/BioGRID) [PMID 24366813, 27880917, 28330616, 30344098]; PPP1R3A (BioGRID) [PMID 24366813]; PPP1R7 (IntAct/BioGRID) [PMID 27173435]; PPP2CA (BioGRID) [PMID 35271311]; PPP2R1A (BioGRID) [PMID 35271311]; PPP2R1B (BioGRID) [PMID 35271311]; PRMT1 (BioGRID) [PMID 34728620]; PRMT5 (DIP) [PMID 18562274]; PRPF40A (BioGRID) [PMID 35831314]; PRPF8 (BioGRID/HPRD) [PMID 16055720, 28515276]; PSKH2 (IntAct/BioGRID) [PMID 32707033]; PSMB9 (BioGRID) [PMID 16957778]; PTGES3 (BioGRID) [PMID 35271311]; PYHIN1 (BioGRID) [PMID 28077445]; RABEP2 (BioGRID) [PMID 22863883]; RAD51 (DIP) [PMID 18562274]; RAF1 (IntAct) [PMID 37045861]; RAPGEF2 (HPRD) [PMID 16055720]; RARA (BioGRID) [PMID 23402259]; RBM39 (BioGRID) [PMID 35271311]; RBM8A (IntAct) [PMID 20371770]; RECQL4 (BioGRID) [PMID 29229926]; RECQL5 (IntAct/DIP/BioGRID) [PMID 18562274, 24981860, 28514442, 33961781]; REST (BioGRID) [PMID 27976729].
POLR2E interacts with RNF2 (BioGRID) [PMID 24457600]; RNGTT (IntAct/BioGRID) [PMID 27432908, 27880917, 29395067]; RPA1 (BioGRID) [PMID 24332808]; RPA2 (BioGRID) [PMID 24332808]; RPA3 (BioGRID) [PMID 24332808]; RPAP2 (IntAct/BioGRID/HPRD) [PMID 16055720, 24981860, 28514442, 33961781, 35271311]; RPAP3 (IntAct/BioGRID/HPRD) [PMID 16055720, 17643375, 19450687, 24981860, 25036637, 28561026 and 3 more]; RPRD1A (IntAct/BioGRID) [PMID 24981860]; RPRD1B (IntAct/BioGRID) [PMID 24981860, 26186194, 28514442, 33961781]; RPRD2 (IntAct/BioGRID) [PMID 24981860]; RPS3A (HPRD) [PMID 16055720]; RPS5 (BioGRID) [PMID 26344197]; RPS6KA5 (IntAct/BioGRID) [PMID 32707033]; RUVBL1 (IntAct/BioGRID) [PMID 20371770, 35271311, 35831314]; RUVBL2 (IntAct/BioGRID) [PMID 17643375, 20371770, 35271311, 35831314]; RYBP (IntAct/BioGRID) [PMID 34316702]; SCAF1 (IntAct/BioGRID) [PMID 24981860]; SCAF4 (IntAct/BioGRID) [PMID 24981860]; SEC13 (BioGRID) [PMID 22863883]; SET (HPRD) [PMID 16212417]; SKP1 (BioGRID) [PMID 35831314]; SMARCA5 (BioGRID) [PMID 35831314]; SMARCC1 (HPRD) [PMID 16055720]; SMG1 (IntAct/BioGRID) [PMID 20371770]; SMG8 (IntAct) [PMID 20371770].
POLR2E interacts with SMG9 (IntAct) [PMID 20371770]; SNRPA (BioGRID) [PMID 35271311]; SNRPB (BioGRID) [PMID 35271311]; SNRPC (BioGRID) [PMID 35271311]; SNRPF (BioGRID) [PMID 35271311]; SNW1 (IntAct) [PMID 20467437]; SOD1 (IntAct/BioGRID) [PMID 29128334]; SP110 (BioGRID) [PMID 31753913]; SPINDOC (IntAct/BioGRID) [PMID 28514442]; SPRTN (BioGRID) [PMID 33567341]; SRC (BioGRID) [PMID 16957778]; SRPK1 (IntAct/BioGRID) [PMID 23602568]; SRSF7 (HPRD) [PMID 16055720]; SSRP1 (IntAct/BioGRID) [PMID 19214185, 35271311]; ST7 (IntAct/BioGRID) [PMID 28514442]; STK38 (IntAct/BioGRID) [PMID 32707033]; SUPT16H (IntAct) [PMID 19214185]; SUPT5H (IntAct/DIP/BioGRID) [PMID 18562274, 26344197, 26496610, 35271311]; SUPT6H (IntAct/DIP/BioGRID) [PMID 18562274, 24981860, 28514442, 35271311]; SYT5 (IntAct/BioGRID) [PMID 21900206]; TAF10 (BioGRID) [PMID 17643375]; TAF15 (BioGRID/HPRD) [PMID 9488465]; TBP (IntAct/DIP/BioGRID) [PMID 27193682, 33707221, 35271311]; TCEA1 (IntAct/DIP) [PMID 18562274, 27193682]; TFG (HPRD) [PMID 16212417].
POLR2E interacts with TGM2 (HPRD) [PMID 16212417]; THRAP3 (HPRD) [PMID 16055720]; TOP1 (BioGRID) [PMID 35271311]; TRIM28 (BioGRID) [PMID 22863883, 29955894]; TRIM29 (IntAct/BioGRID) [PMID 20211142]; TRIM55 (IntAct/BioGRID) [PMID 31391242]; TRIM63 (IntAct/BioGRID) [PMID 31391242]; TRIM67 (BioGRID) [PMID 36215168]; TRMT1L (BioGRID) [PMID 35271311]; TTI1 (IntAct/BioGRID) [PMID 20371770, 22863883, 35271311]; TUBB3 (BioGRID) [PMID 35831314]; UBE2D4 (IntAct/BioGRID) [PMID 32296183]; UBE2M (BioGRID) [PMID 28581483]; UBQLN1 (IntAct) [PMID 32814053]; UPF1 (IntAct) [PMID 20371770]; UPF2 (IntAct) [PMID 20371770]; URI1 (BIND/IntAct/BioGRID/HPRD) [PMID 12737519, 14615539, 15923622, 16055720, 23667685, 24981860 and 6 more]; USP11 (IntAct/BioGRID) [PMID 19615732]; UVRAG (BioGRID) [PMID 35271311]; UVSSA (BioGRID) [PMID 32355176]; UXT (IntAct/BioGRID) [PMID 14615539, 24981860, 28514442, 31738558, 33961781, 35271311]; WBP2 (HPRD) [PMID 16055720]; WDR77 (DIP) [PMID 18562274]; WWOX (BioGRID) [PMID 24550385]; WWP2 (BioGRID) [PMID 25071155, 31048545].
POLR2E interacts with XPO1 (BioGRID) [PMID 26673895]; XRCC5 (BioGRID/HPRD) [PMID 12393188, 16212417]; YBX1 (HPRD) [PMID 16055720]; ZNF589 (IntAct/BioGRID) [PMID 28514442, 33961781]; ZRANB1 (BioGRID) [PMID 35944360]; ZSCAN1 (IntAct/BioGRID) [PMID 20211142].
POLR2E is affected by magnesium(2+) (IntAct) [PMID 9852112, 14681455, 16769904, 30190596, 33558764, 35133940]; zinc(2+) (IntAct) [PMID 9852112, 14681455, 16769904, 23150253, 30190596, 33558764 and 2 more].
POLR2E is in a complex with BRCA1 (CORUM) [PMID 9159119, 10725406]; CRCP (IntAct) [PMID 14681455, 33558764, 35133940]; CTDP1 (CORUM) [PMID 15282305]; CUL1 (CORUM) [PMID 14615539]; ERCC2 (CORUM) [PMID 9159119, 9305922]; ERCC3 (CORUM) [PMID 9159119, 9305922]; GTF2B (CORUM) [PMID 9159119, 9305922, 15282305]; GTF2E1 (CORUM) [PMID 9159119, 9305922]; GTF2E2 (CORUM) [PMID 9159119, 9305922]; GTF2F1 (CORUM) [PMID 9159119, 9305922, 15282305]; GTF2F2 (CORUM) [PMID 9159119, 9305922, 15282305]; GTF2H1 (CORUM) [PMID 9159119, 9305922]; GTF2H2 (CORUM) [PMID 9159119, 9305922]; GTF2H3 (CORUM) [PMID 9159119, 9305922]; GTF2H4 (CORUM) [PMID 9159119, 9305922]; MED21 (CORUM) [PMID 9159119]; PFDN2 (CORUM) [PMID 14615539]; POLR1A (IntAct) [PMID 14681455, 23150253, 34887565]; POLR1B (IntAct) [PMID 14681455, 23150253, 34887565]; POLR1C (IntAct) [PMID 14681455, 23150253, 33558764, 34887565, 35133940]; POLR1D (IntAct) [PMID 14681455, 23150253, 33558764, 34887565, 35133940]; POLR1E (IntAct) [PMID 14681455, 23150253, 34887565]; POLR1F (IntAct) [PMID 14681455, 23150253, 34887565]; POLR1G (IntAct) [PMID 14681455, 23150253, 34887565]; POLR1H (IntAct) [PMID 14681455, 23150253, 34887565].
POLR2E is in a complex with POLR2A (IntAct/CORUM) [PMID 9159119, 9305922, 9852112, 10725406, 14681455, 15282305 and 2 more]; POLR2B (IntAct/CORUM) [PMID 9159119, 9305922, 9852112, 10725406, 14681455, 15282305 and 2 more]; POLR2C (IntAct/CORUM) [PMID 9159119, 9305922, 9852112, 10725406, 14681455, 15282305 and 2 more]; POLR2D (IntAct/CORUM) [PMID 9159119, 9305922, 9852112, 10725406, 14681455, 15282305 and 2 more]; POLR2F (IntAct/CORUM) [PMID 9159119, 9305922, 9852112, 10725406, 14681455, 15282305 and 6 more]; POLR2G (IntAct/CORUM) [PMID 9159119, 9305922, 9852112, 10725406, 14681455, 15282305 and 2 more]; POLR2H (IntAct/CORUM) [PMID 9159119, 9305922, 9852112, 10725406, 14681455, 15282305 and 6 more]; POLR2I (IntAct/CORUM) [PMID 9159119, 9305922, 9852112, 10725406, 14681455, 15282305 and 2 more]; POLR2J (IntAct/CORUM) [PMID 9159119, 9305922, 9852112, 10725406, 14681455, 15282305 and 2 more]; POLR2K (IntAct/CORUM) [PMID 9159119, 9305922, 9852112, 10725406, 14681455, 15282305 and 6 more]; POLR2L (IntAct/CORUM) [PMID 9159119, 9305922, 9852112, 10725406, 14681455, 15282305 and 6 more]; POLR2M (IntAct) [PMID 14681455, 16769904, 30190596]; POLR3A (IntAct) [PMID 14681455, 33558764, 35133940]; POLR3B (IntAct) [PMID 14681455, 33558764, 35133940]; POLR3C (IntAct) [PMID 14681455, 33558764, 35133940]; POLR3D (IntAct) [PMID 14681455, 33558764, 35133940]; POLR3E (IntAct) [PMID 14681455, 33558764, 35133940]; POLR3F (IntAct) [PMID 14681455, 33558764, 35133940]; POLR3G (IntAct) [PMID 14681455, 33558764, 35133940]; POLR3GL (IntAct) [PMID 14681455, 33558764, 35133940]; POLR3H (IntAct) [PMID 14681455, 33558764, 35133940]; POLR3K (IntAct) [PMID 14681455, 33558764, 35133940]; RPAP1 (CORUM) [PMID 15282305]; RUVBL1 (CORUM) [PMID 14615539]; RUVBL2 (CORUM) [PMID 14615539].
POLR2E is in a complex with SKP1 (CORUM) [PMID 14615539]; SKP2 (CORUM) [PMID 14615539]; STAP1 (CORUM) [PMID 14615539]; TBP (CORUM) [PMID 9159119, 9305922]; URI1 (CORUM) [PMID 14615539].